Organism: Dictyostelium discoideum
Source: Gene Ontology annotations
Aspect: molecular function
Evidence codes: IEA electronic annotation; IMP mutant phenotype

Genes annotated directly (2):
- DDB_G0272550 (hypothetical protein): enables, IMP PMID:35267018
- DDB_G0291554 (hypothetical protein): enables, IEA

Further genes annotated to more specific terms (3):
abcB4, DDB_G0267874, DDB_G0272468

GO term: oligopeptide transmembrane transporter activity
Enables the transfer of oligopeptides from one side of a membrane to the other. Oligopeptides are molecules that contain a small number (2 to 20) of amino-acid residues connected by peptide linkages.
Identifier: GO:0035673
Parent terms: is a transmembrane transporter activity
Child terms with annotated genes: ABC-type oligopeptide transporter activity (1); dipeptide transmembrane transporter activity (3)
